ORC1 (Homo sapiens): relations recorded in MSigDB transcription factor motif sets

ORC1 has its expression controlled by AR; E2F1 [PMID 8943353, 9778043, 10228158]; FOXO1; FOXO4; SP1; TFDP1 [PMID 8943353, 9778043, 10228158].